Organism: Homo sapiens
Source: Enrichr library PFOCR Pathways 2023
Set type: genes read from a pathway figure of a published paper
Resource: https://pfocr.wikipathways.org/

Genes (13):
- AFP (alpha fetoprotein)
- AMOT (angiomotin)
- AREG (amphiregulin)
- CCN2 (cellular communication network factor 2)
- MYC (MYC proto-oncogene, bHLH transcription factor)
- RASSF6 (Ras association domain family member 6)
- SMAD1 (SMAD family member 1)
- SMAD2 (SMAD family member 2)
- SMAD3 (SMAD family member 3)
- SMAD4 (SMAD family member 4)
- SMAD7 (SMAD family member 7)
- SOS2 (SOS Ras/Rho guanine nucleotide exchange factor 2)
- TAFAZZIN (tafazzin, phospholipid-lysophospholipid transacylase)

Set: PMC5442340 F4
Study: PMC5442340
